# Influenza C virus (C/Ann Arbor/1/50) hemagglutinin-esterase precursor (gene: HE)

Organism: Homo sapiens
Source: Enrichr library Virus-Host PPI P-HIPSTer 2020
Set type: human proteins that interact, or are predicted to interact, with a virus or viral protein
Resource: http://phipster.org/

Genes (36):
AP2A1, APP, ARHGEF4, ATM, BAG3, BRCA1, CTNNB1, ELAVL1, FN1, GRB2, MGMT, SFN, SRC, STAT1, STAT3, TERF1, TERF2, TUBA1A, TUBA1B, TUBA1C, TUBA3C, TUBA3E, TUBA4A, TUBB, TUBB2A,
TUBB2B, TUBB4A, TUBB4B, TUBB6, TUBG1, YWHAB, YWHAE, YWHAG, YWHAH, YWHAQ, YWHAZ
